# primary autosomal recessive microcephaly 31

Organism: Homo sapiens
Source: Alliance of Genome Resources disease annotations
Evidence codes: IAGP association of genotype and phenotype

A primary autosomal recessive microcephaly that is characterized by progressive small head circumference and poor overall postnatal growth and that has material basis in homozygous mutation in the CDK4 gene on chromosome 12q14.

Associated genes (1):
- CDK4 (cyclin dependent kinase 4): implicated, IAGP

Identifier: DOID:0051074
Synonyms: MCPH31
Parent terms: is a autosomal recessive primary microcephaly
